Organism: Drosophila melanogaster
Source: FlyEnrichr library GO Molecular Function 2018
Set type: genes annotated to a Gene Ontology molecular function

Genes (14):
AIMP1, CG17807, Clbn, Ctu1, CysRS, eIF2A, fid, l(1)G0020, mIF2, Nsun2, PheRS-m, Slimp, Tcs1, TyrRS

Gene set: tRNA binding (GO:0000049)
